# AC007773.2

Organism: Homo sapiens
Source: miEAA, NPInter mature

microRNAs (16):
hsa-miR-652-3p hsa-miR-143-3p hsa-miR-4770 hsa-miR-490-3p hsa-miR-27b-3p hsa-miR-491-3p hsa-miR-495-3p hsa-miR-367-3p hsa-miR-7153-5p hsa-miR-92b-3p hsa-miR-296-3p hsa-miR-92a-1-5p hsa-miR-25-3p hsa-miR-224-5p hsa-miR-6088 hsa-miR-217-5p
